positive regulation of dendritic cell apoptotic process
Bos taurus, Gene Ontology annotations

Any process that activates or increases the frequency, rate or extent of dendritic cell apoptotic process.

Identifier: GO:2000670
Parent terms: is a positive regulation of leukocyte apoptotic process; is a regulation of dendritic cell apoptotic process
Regulates: positively regulates dendritic cell apoptotic process
Aspect: biological process
Evidence codes: ISS sequence or structural similarity

Genes annotated directly (1):
- RAPGEF2 (Rap guanine nucleotide exchange factor 2): involved in, ISS
